retinitis
Rattus norvegicus, Alliance of Genome Resources disease annotations

Inflammation of the RETINA. It is rarely limited to the retina, but is commonly associated with diseases of the choroid (CHORIORETINITIS) and of the OPTIC DISK (neuroretinitis).

Identifier: DOID:3612
Parent terms: is a retinal disease
Child terms with annotated genes: cytomegalovirus retinitis (11); acute retinal necrosis syndrome (12); chorioretinitis (15)
Evidence codes: IDA direct assay; IEA electronic annotation; IEP expression pattern; IMP mutant phenotype

Associated genes (8):
- Ace2 (angiotensin converting enzyme 2): implicated via orthology, IEA based on ACE2 (Hsa)
- Cfb (complement factor B): implicated, IMP PMID:21216963
- Icam1 (intercellular adhesion molecule 1): implicated, IMP PMID:7909311
- Ifng (interferon gamma): marker, IEP PMID:1572694
- Il10 (interleukin 10): implicated, IDA PMID:21296818
- Il2 (interleukin 2): implicated via orthology, IEA based on IL2 (Hsa) | marker, IEP PMID:7803357
- Il4 (interleukin 4): marker, IEP PMID:7803357
- Mif (macrophage migration inhibitory factor): implicated, IDA PMID:10617911

Further genes annotated to more specific terms (13):
Col2a1, H2-m10.6l, Il6, RT1-A1, RT1-A2, RT1-CE1, RT1-CE11, RT1-CE14, RT1-CE16, RT1-CE2, RT1-M10-ps4, RT1-M2, RT1-S3
